GO term: antibacterial peptide biosynthetic process
Species: Mus musculus
Database: Gene Ontology annotations
Description: The chemical reactions and pathways resulting in the formation of an antibacterial peptide.
Identifier: GO:0002780
Parent terms: is a antimicrobial peptide biosynthetic process; part of antibacterial peptide production
Child terms with annotated genes: biosynthetic process of antibacterial peptides active against Gram-negative bacteria (1)
Aspect: biological process
Evidence codes: IDA direct assay; IEA electronic annotation; IMP mutant phenotype; ISO sequence orthology

Genes annotated directly (5):
- Klk5 (kallikrein related-peptidase 5): involved in, ISO
- Klk7 (kallikrein related-peptidase 7 (chymotryptic, stratum corneum)): involved in, IEA; ISO
- Lgals4 (lectin, galactose binding, soluble 4): acts upstream of or within, IDA PMID:27427436 | involved in, IEA
- Lgals6 (lectin, galactose binding, soluble 6): acts upstream of or within, IDA PMID:27427436 | involved in, IEA
- Mmp7 (matrix metallopeptidase 7): acts upstream of or within, IMP PMID:20056603

Further genes annotated to more specific terms (1):
- Elane (elastase, neutrophil expressed)
